Organism: Drosophila melanogaster
Source: Alliance of Genome Resources disease annotations
Evidence codes: IEA electronic annotation

Associated genes (1):
- Cdk7 (Cyclin-dependent kinase 7): implicated via orthology, IEA based on KIN28 (Sce)

Further genes annotated to more specific terms (4):
spok, mgl, spo, croc

Disease: primary congenital glaucoma
A glaucoma that is characterized by damage to the optic nerves that reduces peripheral vision and leads to blindness, has material basis in mutation in the MYOC gene and appears before the age of 5 without other associated abnormalities.
Identifier: DOID:0050593
Parent terms: is a monogenic disease; is a physical disorder; is a glaucoma; is a Hereditary Eye Diseases
Child terms with annotated genes: buphthalmos (4); hydrophthalmos (4)
